response to iron ion
Homo sapiens, Harmonizome dataset GO Biological Process Annotations 2025

Any process that results in a change in state or activity of a cell or an organism (in terms of movement, secretion, enzyme production, gene expression, etc.) as a result of an iron ion stimulus. (Gene Ontology, GO_0010039)

Link: http://amigo.geneontology.org/amigo/term/GO:0010039
Set type: biological process
Association: gene-biological process associations from curated gene annotations
Measurement: association by literature curation

Genes (14):
ACO1, B2M, BCL2, BMP6, FXN, HAMP, HFE, HIF1A, SLC11A2, SLC25A39, SNCA, TF, TFAP2A, TFR2
